# Anauxetic dysplasia

Organism: Homo sapiens
Source: Orphanet rare diseases and associated genes

A rare spondyloepimetaphyseal dysplasia characterized by severe short-limb short stature beginning prenatally, joint hypermobility, dental abnormalities, dysmorphic facial features (including hypertelorism, midface hypoplasia, macroglossia, and prognathism), and other skeletal anomalies (such as atlantoaxial subluxation causing compression of the spinal cord, kyphoscoliosis, hip dislocation, or rocker-bottom feet). Mild intellectual disability may also be present.

Associated genes (3):
- POP1 (POP1 ribonuclease P/MRP subunit): disease-causing germline mutation(s) (loss of function), PMID:21455487
- RMP64 (ribonuclease MRP subunit p64): disease-causing germline mutation(s), PMID:31250547
- RMRP (RNA component of mitochondrial RNA processing endoribonuclease): disease-causing germline mutation(s), PMID:22420014

Identifier: ORPHA:93347
Parent terms: is a Spondyloepiphyseal dysplasia and spondyloepimetaphyseal dysplasia
